Sick Headaches
Homo sapiens, Harmonizome dataset DisGeNET Gene-Disease Associations

Link: https://www.disgenet.org/browser/0/1/0/C0700438
Set type: disease
Association: gene-disease associations curated from genetic association studies
Measurement: genetic association by data aggregation from genome-wide association and other genetic association studies

Genes (9):
- CALCA (calcitonin related polypeptide alpha)
- ESR1 (estrogen receptor 1)
- FHL5 (four and a half LIM domains 5)
- HTR2A (5-hydroxytryptamine receptor 2A)
- LRP1 (LDL receptor related protein 1)
- PRDM16 (PR/SET domain 16)
- SUGCT (succinyl-CoA:glutarate-CoA transferase)
- TGFBR2 (transforming growth factor beta receptor 2)
- TRPM8 (transient receptor potential cation channel subfamily M member 8)
